Organism: Macaca mulatta
Source: Gene Ontology annotations
Aspect: cellular component
Evidence codes: IBA biological aspect of ancestor; IEA electronic annotation

Genes annotated directly (2):
- EIF3A: part of, IBA
- EIF3E: part of, IEA

GO term: eukaryotic translation initiation factor 3 complex, eIF3e
An eukaryotic translation initiation factor 3 complex that contains the PCI-domain protein eIF3e.
Identifier: GO:0071540
Synonyms: eIF3e-containing eukaryotic translation initiation factor 3 complex
Parent terms: is a eukaryotic translation initiation factor 3 complex
